Compound: primidone
Species: Homo sapiens
Database: DSigDB
Evidence: PubChem bioassay activity

Targets (3):
- AR (androgen receptor): Potency 17.7828 uM
- DRD2 (dopamine receptor D2)
- HTT (huntingtin)
